Endothelial lipase (LIPG)
Therapeutic Target Database, clinical trial target

Gene: LIPG
Synonyms: Endothelial cell-derived lipase; EL; EDL
EC number: EC 3.1.1.3
Function: Has phospholipase and triglyceride lipase activities. Hydrolyzes high density lipoproteins (HDL) more efficiently than other lipoproteins. Binds heparin.

Drugs by highest clinical status
Phase 2: REG-101
Clinical trial: GSK-264220A (inhibitor)
